Gene list: PMC3230686__F3
Species: Homo sapiens
Database: Harmonizome dataset PFOCR Pathway Figure Associations 2023
Description: Induction of regulatory Tr1 cells and inhibition of TH17 cells by IL-27 (Pathway Figure Optical Character Recognition, )
Study: PMC3230686
Link: https://pfocr.wikipathways.org/figures/PMC3230686__F3.html
Set type: pathway

Genes (10):
STAT1, STAT3, IL27, AHR, FOXP3, SMAD3, RORC, MAF, IL21, RUNX1
